microRNA set: maturation of 5.8S rRNA
Species: Homo sapiens
Database: miEAA, miRPathDB GO Biological process mature

microRNAs (1):
- hsa-miR-30a-5p
